cytoskeleton (GO:0005856)
Caenorhabditis elegans, WormEnrichr library GO Cellular Component GeneRIF

Set type: genes linked to the term through PubMed papers that mention both

Genes (62):
abl-1, air-1, ajm-1, apr-1, arl-8, asd-1, atn-1, cas-2, cdc-42, ced-10, ced-7, chdp-1, che-10, cyb-1, daf-16, dapk-1, dhc-1, dnc-1, eff-1, exc-6, exc-7, exc-9, fhod-1, fox-1, fzr-1,
gpr-1, gpr-2, grdn-1, gsp-1, gsp-2, hsf-1, hsp-90, klp-11, klp-15, klp-16, klp-18, let-7, let-99, lin-14, lin-5, mapk-15, mec-8, ndc-80, par-3, pkd-2, ptl-1, ptrn-1, rpm-1, sas-5, sas-7,
sem-5, ska-1, sma-5, spd-1, spd-2, tba-6, unc-104, unc-54, unc-70, unc-82, vab-10, zyg-1
